supercoiled DNA binding
Sus scrofa, Gene Ontology annotations

Binding to supercoiled DNA. For example, during replication and transcription, template DNA is negatively supercoiled in the receding downstream DNA and positively supercoiled in the approaching downstream DNA.

Identifier: GO:0097100
Parent terms: is a double-stranded DNA binding
Aspect: molecular function
Evidence codes: IDA direct assay; ISS sequence or structural similarity

Genes annotated directly (2):
- HMGB2 (high mobility group box 2): enables, IDA PMID:11275566; IDA PMID:2465778
- HMGB1 (high mobility group box 1): enables, ISS
